microRNA set: response to arachidonic acid (GO:1904550)
Species: Homo sapiens
Database: miEAA, GO Annotations indirect mature

microRNAs (3):
- hsa-miR-99b-3p
- hsa-miR-155-5p
- hsa-miR-615-3p
